ligase activity, forming carbon-nitrogen bonds
Candida parapsilosis CDC317, Gene Ontology annotations

Catalysis of the joining of two molecules, or two groups within a single molecule, via a carbon-nitrogen bond, with the concomitant hydrolysis of the diphosphate bond in ATP or a similar triphosphate.

Identifier: GO:0016879
Parent terms: is a ligase activity
Child terms with annotated genes: formate-tetrahydrofolate ligase activity (1); phosphoribosylamine-glycine ligase activity (1); acid-amino acid ligase activity (2); cyclo-ligase activity (1); carbon-nitrogen ligase activity, with glutamine as amido-N-donor (3)
Aspect: molecular function
Evidence codes: IEA electronic annotation

Genes annotated directly (1):
- CPAR2_601580 (uncharacterized protein): enables, IEA

Further genes annotated to more specific terms (7):
ADE5,7, CPAR2_107370, CPAR2_212740, CPAR2_300450, CPAR2_406900, MIS12, URA2
